Organism: Homo sapiens
Source: miEAA, NPInter mature

microRNAs (45):
- hsa-miR-30c-1-3p
- hsa-miR-635
- hsa-miR-134-5p
- hsa-miR-3666
- hsa-miR-3118
- hsa-miR-526b-3p
- hsa-miR-224-5p
- hsa-miR-185-3p
- hsa-miR-17-3p
- hsa-miR-520b-3p
- hsa-miR-890
- hsa-miR-670-5p
- hsa-miR-125b-1-3p
- hsa-miR-3173-3p
- hsa-miR-3148
- hsa-miR-5688
- hsa-miR-4770
- hsa-miR-1306-3p
- hsa-miR-1909-3p
- hsa-miR-210-3p
- hsa-miR-6088
- hsa-miR-302d-3p
- hsa-miR-520e-3p
- hsa-miR-138-2-3p
- hsa-miR-212-3p
- hsa-miR-659-3p
- hsa-miR-4306
- hsa-miR-373-3p
- hsa-miR-4320
- hsa-miR-362-5p
- hsa-miR-302a-3p
- hsa-miR-329-3p
- hsa-miR-520d-5p
- hsa-miR-125a-3p
- hsa-miR-218-1-3p
- hsa-miR-624-3p
- hsa-miR-665
- hsa-miR-4319
- hsa-miR-223-3p
- hsa-miR-143-3p
- hsa-miR-495-3p
- hsa-miR-4644
- hsa-miR-571
- hsa-miR-520c-3p
- hsa-miR-491-3p

microRNA set: CYTH1
